periventricular stratum of VTTh
Mus musculus (genes given as human orthologs), Harmonizome dataset Allen Brain Atlas Adult Mouse Brain Tissue Gene Expression Profiles

Set type: tissue
Association: gene-tissue associations by differential expression of gene across tissues
Measurement: gene expression by in situ hybridization

High expression (566):
TPH1, MLYCD, RTP1, SLC26A9, LARP7, OXSR1, CEMIP2, HEXD, MAP10, MORF4L1, NEURL3, SCGB1A1, RNFT2, CIB3, OXNAD1, PGK2, LRRC8B, HLTF, CCL4, PLTP, YES1, LYPD6B, LTBP1, E4F1, PRDX4,
SHMT2, FZD9, ELAVL2, IKZF4, LSS, CHST3, CARS1, TTC19, APCS, ZNF592, STX5, ALK, MGST2, SPSB3, SLC25A37, ARHGAP19, SLC7A13, IL1B, SNX29, ARMCX1, KREMEN2, FDXR, HDAC9, IFITM3, ABHD16B,
CBLN4, SUCO, SPAG4, ZNF773, LYPD6, SPMAP1, CCNE1, CFAP100, COLGALT1, SULT1C2, CCDC157, ALG14, GPATCH8, NMNAT2, NDC80, KRT32, LHFPL2, RNASEH2B, BLOC1S5, NXPH1, SLC46A2, UPK3B, AXIN2, HLF, NPHS1,
ZNF423, LHFPL3, ZWILCH, GALK2, MYO3A, GC, CREBRF, EXOSC10, C2orf68, NUDT4, UBE2B, NAP1L3, TMEM126B, NR2E1, CNGB3, GYS2, ARHGAP30, BBS4, FDXACB1, SLITRK6, CCR8, GGNBP2, NUDT18, RCCD1, PUM1,
ADGRF1, PTGS1, UBR7, CRELD1, DIPK1C, POC1B, TH, PSTPIP1, CNTRL, ATAD3A, SNAP47, CEP128, GSTO2, SPACA7, SPG7, DPEP2, CMTM7, CCER1, CIB2, CXCL6, TMEM222, MGST3, LRRC24, EPHA8, EPHA1,
CEP112, HSD17B6, TAFA5, PCDHA3, GLRA3, IL12A, UBAP2, RTRAF, CPSF1, SPATS2L, PRIMPOL, TNKS, LSM1, RAD50, RWDD3, PRDM9, MPL, TMED6, ZFR2, ABHD15, NHLRC2, TEDDM1, TWIST2, SLC10A5, TENT5D,
NCAPG, DSTYK, CRADD, DCSTAMP, RCN2, NLRC3, KRT71, PDE6C, VAPB, HMX3, MORC3, LYPD8, TRAF3IP2, PNLIPRP1, ANKRD34C, DOHH, MRGPRD, CASTOR2, RAB3A, DNAJB13, IMP4, ZNF627, CTRC, MAD2L2, CGA,
CSNK2A2, CSPP1, SUSD3, PAXX, GALR2, AKNAD1, KNTC1, SPATA25, SMARCA1, USP35, TEKT4, NLN, EIF3I, QRFPR, SCARF1, URM1, YWHAQ, NCAPD3, CREBZF, PHEX, PCDHA1, ANKRD23, TRUB1, ACTL6A, CR1L,
HSPBP1, EXOC1, BLOC1S2, JAG1, MAP2K3, KLK10, PKD1L2, RPRM, PNOC, CPNE7, CEBPG, SPO11, TDP1, ZNF428, BBX, WWP2, PDCL3, MAOB, EIF2B3, RLN3, GASK1A, CFAP97, OR1J1, PPP1R3D, DNAH5,
EEF1G, FAM3C, ATP6V1G2, RASL11A, ZNF639, ADH4, DDX18, SENP6, SPINT1, SLC11A1, BDNF, CNTNAP4, ACOT13, KRIT1, HCRTR2, NENF, TMTC4, SLC51B, IFNGR1, SYNGR1, INHBA, SLC6A7, ADAMTS16, GPR55, NHLH2,
BACE2, ITLN1, EBPL, BMS1, CACHD1, RFX7, DCAF5, NEURL2, EBF3, SPG21, NTN3, NUDT17, KDELR2, FGF16, GJD3, RIMOC1, FERMT3, PCDHA11, GDPD2, NEU4, NADSYN1, CRYGD, CES5A, FANCD2OS, LBR,
SLC5A8, CXCR4, CHMP6, KCNJ12, METTL27, OR52B2, MCRIP1, ABT1, NRIP2, AGXT2, UNC80, UBE2E3, ARHGEF15, ZNF579, CBLN2, BTLA, GPR179, TENT5A, TMEM126A, BIRC6, LRCH2, CLNK, PREPL, MEGF11, DNAI3,
ADGRF4, C4orf46, PM20D2, FAM178B, TPD52, VPS18, COLEC10, TRPM6, HYOU1, SNX31, WTIP, OR7A17, PSTPIP2, ACVR1C, OXR1, ZFP92, SARS1, MAU2, CDKL1, FZD5, MRPS7, LIN37, SEPTIN12, TMEM256, HJV,
KLF6, ABRACL, PGM3, ZNF18, TPMT, RAC3, RPL27A, ARMC6, PARP2, ALDOB, IL5, GSK3B, TRIP6, AGO1, TM4SF20, DECR2, PLEKHN1, TMPRSS11F, LY75, BPIFB3, SCUBE2, AKR1E2, TTLL10, RUSC2, IPO9,
CCDC28A, FFAR2, SNX33, GAP43, DPYSL5, VASH1, CHAF1B, TMEM50A, ZNRF4, PPP2CB, ODAM, NOTCH4, TMED7, AIDA, GPALPP1, ITGAD, HACD4, YARS2, PGLYRP3, GPR156, DNAJC13, ZSCAN26, NR0B2, FGF7, RCAN3,
IQCB1, ALDH7A1, CDH24, CYP2C18, GHR, SHC3, RBPMS2, INTS3, AKR7A2, ZMYND19, PEX2, LYPD4, CDH13, FABP1, DDAH1, CIAO2A, TAF1, ASL, GREM2, ARRDC3, VPS52, RNF20, S100A8, SH3GL3, RUNX2,
HDX, PLOD1, LAMP3, CTLA4, RALYL, POLK, TRIM14, SLC36A4, PKMYT1, DNLZ, TMEM33, SOX9, TERF2, LTAP1, LIG4, GP1BB, RIT1, C6orf15, CACNA2D4, UBL4B, GSTCD, TAS1R2, SLC25A41, GLI1, PTPN14,
HPRT1, WIPF2, MEMO1, TRMT10C, TOR4A, MAST1, RAD23B, RPL10, ASPM, RHBDL2, ZNF595, CYP27B1, TAS1R1, CLIP1, MID2, ADGB, TBC1D21, DCTN1, CHRNA1, C4orf17, ADAMTS10, SLC35B1, MTX2, AXDND1, FXR2,
GABRA4, HAL, ZBTB4, WNT5B, CD320, OLIG1, TAF2, DUSP12, ADAM15, PSMB4, DENND4B, ZP2, MEA1, BNIP2, PTGER1, NEXN, PPP2R3A, SQLE, CRISP1, PIGV, IL4I1, SERPINB4, CDHR2, TIPARP, WNT4,
NME5, HMMR, DEDD, GTSE1, C22orf23, IL36A, CHRNB2, OR10Q1, TSSK1B, CXXC1, TMEM45B, GTF3A, CATSPER3, PRRG4, LRPAP1, UTS2, C11orf87, KIF24, ATP5PD, ARMC3, HDAC8, MINAR2, FBXO25, EPB41L4A, C9orf85,
CDC23, KCTD10, ADAM21, PCDHA4, ICA1L, LRFN5, BCL10, DKK2, ABHD12B, OR52B4, STAG2, MTMR4, SLC29A1, INSL6, GPR153, CARMIL3, MIEF2, UQCRQ, SPEM2, PTPN11, TRIP11, SMCO1, PDXK, ADIPOQ, HINT2,
PLK4, RING1, DUSP11, PCDH11X, NTN4, LTO1, ELF1, TSR2, RIC8A, MEPE, ZFP2, ANKRD22, OR2V2, ARHGEF40, F2R, SPAG7, GRIN2D, USP22, OTOA, MAP3K19, SLC5A9, CDHR5, SGMS2, SHISAL1, HAUS1,
AP2A2, PIANP, PPP1R11, FRMD4A, CFAP20DC, MKRN2OS, SCRN1, NSMCE2, FAM117B, AGL, GPR151, C1QB, SEC24D, CYP2C9, SLC47A1, BMP2K

Low expression (549):
GPR34, XYLB, CD70, FABP6, KRT34, SPATA21, GARIN1B, MZT1, GDNF, PPIL4, NLRX1, HAO1, BCL2L10, SSC4D, KNG1, TBX19, NPL, PRADC1, PRSS27, ZNF691, DSE, LOC646862, CDH26, NIFK, HLA-A,
FMN1, ARL15, NRXN1, ZC3H12B, CREM, SLC25A45, CPLX4, PPP2R1B, ZMYND10, SPEF2, TST, GATA4, TRMT13, APOA4, ITIH4, GPR152, LOC728763, ZC3HC1, C8orf33, RADX, CCR1, ADRA2A, SLC26A6, XPOT, SMYD1,
CYP4A11, SLC6A2, WRN, CYB5D2, KPNA7, MS4A1, APOA2, TRIM54, GPR143, TMEM37, LZTS1, CDKN2AIP, MYOC, RBBP8, RFC2, METTL24, SALL1, ZBTB39, KCNA10, CIITA, LCLAT1, ETV3, THRSP, CA7, TTC28,
GALK1, MRPL55, NCOA2, MYORG, EIF1AD, PPP1R14B, RIPK1, HOGA1, EYA2, CNTF, TPRKB, PROX2, QPCT, PSKH1, ZNF583, INO80C, NOTCH2, KLHL40, ABCA6, ZBTB35, FARS2, TMEM107, ASF1B, PLA2G2D, MRPL24,
OC90, PGD, SPTY2D1, GFY, VASN, LCORL, POLR2E, SERTAD1, TGM1, ZNG1A, COXFA4L3, MRPL52, ZFYVE26, NEU2, GPN2, THOC2, ITPRIPL1, PLSCR1, ZNF711, NDUFA8, IRF2, SOX6, C2, DDX46, KRTAP13-2,
SF3B5, HAS1, CRYGB, MMP23B, ODAD4, HP, KRT39, HEYL, DHDH, RIN3, OCSTAMP, CXCR3, SWSAP1, BCL2L11, CCKBR, IFT54, SLC66A1, VEGFC, CELA1, WDR64, TIPE2, FBXO46, PSPN, MTMR12, TAAR2,
RBM46, MRE11, COL14A1, MFSD2B, ANO9, CCL2, LAS1L, CCDC34, PSMD10, CABP2, TMCO4, CREB3L4, CSAD, SARDH, HPSE, ARFRP1, HOXB9, CATSPERD, UBAC1, MAS1, NFXL1, MFSD8, TNNT3, GUCA2A, DPPA5,
ARPP19, TMEM218, GSTM5, CD8A, XAF1, TDO2, VSX1, DVL2, TRH, ADRB2, PATL1, TMCO5A, SERPINA5, TMEM225, DUSP28, OSTF1, AOX1, INAVA, FETUB, BUB1, SULT2B1, CCND3, ABCB6, MYO5B, B4GALT2,
IER5, DIO3, NFKBIB, LZTS2, LGALS4, C1orf162, SOST, SLC7A6, GTF2F2, ROR2, TPK1, ZCCHC8, NKAP, RPGRIP1L, GNPDA2, TMEM52B, RUNDC1, POFUT1, CFLAR, TMEM143, KRT25, FBXO47, TMEM135, TNNI3K, LRCH4,
PTGR1, MFAP1, TIGD5, METTL13, TMEM140, HNRNPA2B1, PRKAG3, RNASE4, TAB3, CPA1, PAPOLB, INHBC, IL17RD, SLC22A25, GGT6, SYNRG, SCUBE1, TBC1D22B, OTUD6B, TMEM88, CLMB, TAX1BP3, ABCC1, TSLIG3A, PSCA,
NABP2, PLA2G10, MBD3, PDZRN3, PLA2G2E, CFAP70, SEPHS2, AP1G2, SNRNP27, LRRC8E, NAAA, BORCS6, HYKK, BABAM2, GDF10, ZBTB26, ZNF775, FUT1, MAGEA10, TMC5, BLOC1S3, IAPP, LIFR, C11orf86, JMJD4,
PKIG, MAB21L4, TTC38, CBX2, HERC6, EIF3B, GP6, SLC4A10, LPAR4, MED30, RAB5IF, HS2ST1, TPST2, NEUROD2, THAP12, SIPA1L1, ATF6, ESCO2, NDUFB3, GNAT3, THAP7, CIZ1, INTS6L, DEFB116, TOR3A,
TBPL1, C1orf35, OLFML2B, CD4, GUCA1B, KCNK6, ATP2A3, TSLIG3B, MTMR2, SP6, LEFTY1, OAS1, TDRD3, CLVS2, SIX6, PIF1, S100A14, RBM47, ENPEP, SOFU1, MOB3C, OR1L8, CCR7, SNRPB2, GPR155,
IZUMO3, ACER3, HOXC8, TMEM253, FGD4, PHLDA2, CFAP96, KLC3, GDPGP1, GANC, ZNF623, RPS18, LDOC1, IGF2BP3, ASPG, ADGRA2, TMEM60, BOLA3, DNASE2, MCL1, PODN, C8B, GTF3C4, MCEE, CUL2,
C16orf78, SMARCC1, MMP19, RPL37, DUOXA2, RPH3AL, SLC2A12, AK9, SELENOO, COXFA4L2, LSM4, CCDC13, SIX1, DEPP1, ADRA1D, ADAMTS7, KLHDC1, TXLNB, NR1I3, CPA2, ZNF48, SIGMAR1, GLTPD2, TRPC6, NXNL2,
ELOVL3, SF3B3, FNTB, OR51A7, MLEC, HOXB5, TEX2, UBE2D2, MAPKAPK3, NIBAN2, POLR3GL, TLR7, MANBAL, NAA10, C2CD3, PLAG1, TREH, INSM2, ADAD1, COL23A1, MYBPHL, HOXC5, RRP36, POLD3, LAPTM4B,
MTERF3, MIDN, ACTRT2, ESRP1, MTHFD1L, PLEKHG4, ASB12, MYO1E, BHLHA9, TPRG1, PRSS22, YOD1, TMEM234, TEN1, HEATR3, TMA16, WDR62, KLHL15, PALS2, FURIN, AHDC1, FAM78A, CMTM3, TAMM41, DDN,
VPS37B, ECI1, MED26, ANKAR, PGAP3, FABP12, PIGG, RASL11B, CCPG1, TGFBR3, CA5B, GGH, RNASE1, CAND1, TGFBR2, CISD3, TKTL1, C2orf76, BCR, DNAI1, BCL2L12, C5orf47, ALKBH2, GYPC, CRTAP,
RPA3, FBXW9, CAD, PELP1, TAS2R13, SH2D4A, KRT7, CAVIN2, CYGB, DHRS7, MTMR9, PCP2, DIPK2A, ZBTB25, C17orf67, STX19, DNAJB11, CBY2, CDC20, TAOK3, PACRGL, PRLHR, SACK1A, RASSF7, AP4S1,
CBLN3, RBM20, SDC4, CEP192, LCMT2, SPDL1, TNFRSF1A, RPS4Y1, ADGRG7, PRX, AP3S1, SAXO4, CXCL17, TMEM139, RNF181, RNF144B, CPS1, ATOX1, FOXF1, RAB19, ZDHHC4, SELENBP1, FKBP14, AEBP1, CORO1A,
MAP7D3, TRIM33, H2BC10, ISLR2, TRIM36, UBA1, LRRC26, C11orf91, UPK2, RPL27, LCN12, SERPINE1, IRAK4, FBXO5, FNDC11, KRT23, CCDC154, HYCC2, GSAP, CD302, UBE2R2, SLC10A6, TWF1, CCDC166, PRELID3A,
PTGIS, BRMS1, CHD1, RGL3, CIAO3, ADORA1, SLC7A14, NAPRT, ATP6V1B1, CCL20, AUNIP, TLR6, GPT, LYG1, SMARCE1, HMOX1, SERINC2, TBX3, SMIM3, LALBA, MFAP2, SEPTIN6, SLC16A7, SKA1
